Organism: Homo sapiens
Source: ChEA3 tissue library, retina
Content: genes co-expressed with the factor in samples of this tissue

Co-expressed genes (300):
LATS1 BMI1 CDKN2AIP RAD21 NR1D2 UBXN4 DCAF17 ARB2A RAB11FIP2 BCLAF1 CDADC1 PSIP1 YTHDC1 UBA3 PAPOLA WAC RALGPS2 CGGBP1 TSLIG2 SMC3 RCOR3 ZNF721 CNOT7 RBAK BRMS1L
ORMDL1 ZCCHC10 CCDC82 KMT2E ZNF326 CTR9 PPIG SREK1IP1 UBA5 TRAPPC13 UBXN7 JMY ZDHHC17 SIRT1 CWC22 DYRK2 KPNA1 PHF10 UBE2D1 ZNF654 RNF38 CILK1 PRKAB2 C9orf72 UBE2V2
PPP2R5E PRKAR2B GTF2I PCNP SCRN3 SMARCA5 ZMYM5 LZTFL1 OGA RCBTB1 MATR3 RBM18 VPS36 CNOT6 PIK3R1 PDIK1L DCP1A KCTD6 METTL14 TRMT13 ANKRD49 VAMP4 BTAF1 EPM2AIP1 SRPK2
SNAPC3 SCARB2 ZBED8L MAP4K3 SF3B1 GLCCI1 CCNG2 CCDC181 RBBP6 AZIN1 RP11-724O16.1 RYBP SMIM13 RFXAP SLC25A36 KMT5B GPBP1 CEP290 ZBTB26 FAM184A ZFP37 LZIC TOP2B FGFR1OP2 CCNT2
USPL1 SLC36A4 PPP1R21 VEZF1 UBE2K CETN3 RCHY1 PAN3 U2SURP HMGN1 HSF2 MED4 GNPDA2 ZNF510 EPC2 ZBTB18 CCNI TRIM44 RP11-213G2.3 ZNF488 CDC40 ZNF197 MSL2 EMSY MACO1
USP42 RPL5P30 PNISR CAPN7 ZNF25 ARL6 CBLL1 ZMYND11 ARMC8 CREB1 TIAL1 DDHD2 ZNF502 ING3 RSRC2 SLU7 ANKRA2 CRY1 MIER3 EFCAB7 NSD3 TNKS2 CTDSPL2 EIF4A2 CTC-523E23.10
PRKRA KIF2A INTS8 IPMK CXXC4 COG3 NEUROD1 FZD3 NR2C1 ARL14EP PRKACB ZHX1 ZNF770 CEP85L ARID4A CCDC174 RBPJ ZNG1B ZNF655 ODR4 RHOT1 PMS1 HNRNPH3 BBIP1 CIRSR
ZNF879 KAT2B TFAMP1 NUCKS1 PRP4K CERKL DHX36 GTF2A1 AASDH SRSF10 HNRNPK PIKFYVE TCAF1 MTMR6 RP11-168A11.4 ZBED5 BEND7 ZNF10 DCLRE1A MMD2 B3GAT2 CAMSAP2 IQCB1 GPM6A ZNF404
TAFA4 FBXO3 TRAPPC13P1 XPA SAMTOR RP11-496H1.1 PURB RBBP4 KRR1 ZFP1 SUDS3 TRAPPC6B ARID4B MAP3K7 TTLL7 DNM1L OSGEPL1 CCDC39 AFTPH TRIM52 DCUN1D4 NAA16 RASA2 AC000041.8 CUL3
PPP4R3A UPF2 LARP7 MATCAP2 C11orf58 CRBN KDM3A MRPS31P5 ANKRD18EP PPP1R3E CCDC112 ZKSCAN8 STAU2 RNF11 CNOT6L THAP9 TMEM170B LCA5 GSE1 CADM1 COX20 FBXO45 MLLT10 RBM6 ZNF318
SCML2P2 TRIM9 CASD1 SLC25A27 EML1 TTC32 PPM1L ZSCAN26 RAD1P2 HNRNPDL TTF1 HNRNPC PHF3 CARF ZNF34 FAM76B PRPF18 EXOC5 RBM48 SRSF11 EIF4G2 FAN1 RSBN1 FNBP4 MOB4
PRPF38B PJA2 NKAPD1 PUM2 DNAJC8P1 MBD4 RAB30 FBXO11 RP11-141C7.3 PRPF39 HNRNPA3 H3-3B KIF3A GS1-304P7.2 CCT6A2P GKAP1 GS1-304P7.1 TLK1 PPM1A SENP7 CH17-258A22.4 AGO4 SPAST NFIL3 SESN1

Transcription factor: IKZF5 (IKAROS family zinc finger 5)
